Immunoglobulin alpha deficiency
Homo sapiens, Enrichr library Jensen DISEASES

Set type: genes associated with a disease
Resource: http://diseases.jensenlab.org/

Genes (9):
- JCHAIN (joining chain of multimeric IgA and IgM)
- C4B (complement C4B (Chido/Rodgers blood group))
- TNFRSF25 (TNF receptor superfamily member 25)
- TOR1A (torsin family 1 member A)
- CD79A (CD79a molecule)
- CD40LG (CD40 ligand)
- TGM2 (transglutaminase 2)
- TNFRSF13B (TNF receptor superfamily member 13B)
- NDUFA6 (NADH:ubiquinone oxidoreductase subunit A6)
